negative regulation of nitric oxide-cGMP mediated signal transduction
Rattus norvegicus, Gene Ontology annotations

Any process that decreases the rate, frequency or extent of nitric oxide-cGMP mediated signal transduction.

Identifier: GO:0141151
Parent terms: is a regulation of nitric oxide-cGMP mediated signal transduction; is a negative regulation of intracellular signal transduction
Regulates: negatively regulates nitric oxide-cGMP-mediated signaling
Aspect: biological process
Evidence codes: IEA electronic annotation; ISO sequence orthology

Genes annotated directly (4):
- Cygb (cytoglobin): involved in, ISO
- Nos3 (nitric oxide synthase 3): involved in, ISO
- Spr (sepiapterin reductase): involved in, ISO
- Thbs1 (thrombospondin 1): acts upstream of or within, ISO | involved in, IEA; ISO

Genes annotated directly: acts upstream of or within, ISO (5):
- Spink1 (serine peptidase inhibitor, Kazal type 1)
- Pde2a (phosphodiesterase 2A)
- Cbs (cystathionine beta synthase)
- Pde5a (phosphodiesterase 5A)
- Vegfa (vascular endothelial growth factor A)
